NONHSAG018882
Homo sapiens, miEAA, NPInter mature

microRNAs (7):
- hsa-miR-130a-3p
- hsa-miR-130b-3p
- hsa-miR-301a-3p
- hsa-miR-301b-3p
- hsa-miR-340-5p
- hsa-miR-384
- hsa-miR-454-3p
